Organism: Danio rerio
Source: FishEnrichr library GO Biological Process 2018
Set type: genes annotated to a Gene Ontology biological process

Genes (22):
atg4a atg4b b3galnt2 b3galt11 b3gnt7l dusp6 dusp7 man2b1 ntaq1 park7 pigt pigu pik3c3 pik3r4 ppm1f ppp2r5ca ppp2r5cb ptar1 si:dkey-175m17 wipi1 wipi2 zgc:158659

Gene list: man2b2
